Organism: Danio rerio
Source: Gene Ontology annotations
Aspect: biological process
Evidence codes: IBA biological aspect of ancestor; IEA electronic annotation; IMP mutant phenotype

Genes annotated directly (3):
- wrap53 (WD repeat containing, antisense to TP53): involved in, IBA
- coil (coilin p80): acts upstream of or within, IMP PMID:20357773
- uspl1 (ubiquitin specific peptidase like 1): involved in, IMP PMID:22878415; IEA; IBA

GO term: Cajal body organization
A process that is carried out at the cellular level which results in the assembly, arrangement of constituent parts, or disassembly of Cajal bodies, nuclear bodies that appear ultrastructurally as a tangle of coiled, electron-dense threads roughly 0.5 micrometers in diameter and are enriched in ribonucleoproteins, and certain general RNA polymerase II transcription factors.
Identifier: GO:0030576
Synonyms: Cajal body organisation
Parent terms: is a nuclear body organization
